# VITILIGO

Organism: Homo sapiens
Source: Enrichr library Enrichr Users Contributed Lists 2020
Set type: gene lists contributed by users
Resource: https://maayanlab.cloud/Enrichr

Genes (102):
- IRF9 (interferon regulatory factor 9)
- GBP3 (guanylate binding protein 3)
- IFI44L (interferon induced protein 44 like)
- NCAM1 (neural cell adhesion molecule 1)
- SPIB (Spi-B transcription factor)
- ERBB3 (erb-b2 receptor tyrosine kinase 3)
- HMOX1 (heme oxygenase 1)
- CALCA (calcitonin related polypeptide alpha)
- PTPN6 (protein tyrosine phosphatase non-receptor type 6)
- TAB2 (TGF-beta activated kinase 1 (MAP3K7) binding protein 2)
- MAP3K5 (mitogen-activated protein kinase kinase kinase 5)
- ISG15 (ISG15 ubiquitin like modifier)
- WWOX (WW domain containing oxidoreductase)
- FADD (Fas associated via death domain)
- SRC (SRC proto-oncogene, non-receptor tyrosine kinase)
- UBE2L6 (ubiquitin conjugating enzyme E2 L6)
- MX1 (MX dynamin like GTPase 1)
- STAT6 (signal transducer and activator of transcription 6)
- TUBA1B (tubulin alpha 1b)
- CD59 (CD59 molecule (CD59 blood group))
- RELA (RELA proto-oncogene, NF-kB subunit)
- MX2 (MX dynamin like GTPase 2)
- RSAD2 (radical S-adenosyl methionine domain containing 2)
- TRIM21 (tripartite motif containing 21)
- CDKN1B (cyclin dependent kinase inhibitor 1B)
- MITF (melanocyte inducing transcription factor)
- CCK (cholecystokinin)
- RUNX2 (RUNX family transcription factor 2)
- SELL (selectin L)
- HSPA2 (heat shock protein family A (Hsp70) member 2)
- UBE2B (ubiquitin conjugating enzyme E2 B)
- USP4 (ubiquitin specific peptidase 4)
- TLR1 (toll like receptor 1)
- PDGFRB (platelet derived growth factor receptor beta)
- CASP7 (caspase 7)
- GTF2H1 (general transcription factor IIH subunit 1)
- EEF1A1P5 (eukaryotic translation elongation factor 1 alpha 1 pseudogene 5)
- IRF7 (interferon regulatory factor 7)
- FZR1 (fizzy and cell division cycle 20 related 1)
- CCL2 (C-C motif chemokine ligand 2)
- UBA1 (ubiquitin like modifier activating enzyme 1)
- RPS15A (ribosomal protein S15a)
- NFKB2 (nuclear factor kappa B subunit 2)
- CD40LG (CD40 ligand)
- RPS29 (ribosomal protein S29)
- EP300 (EP300 lysine acetyltransferase)
- GSR (glutathione-disulfide reductase)
- MAP3K7 (mitogen-activated protein kinase kinase kinase 7)
- NEDD8 (NEDD8 ubiquitin like modifier)
- SYK (spleen associated tyrosine kinase)
- SP100 (SP100 nuclear body protein)
- ISG20 (interferon stimulated exonuclease gene 20)
- KLHL21 (kelch like family member 21)
- PSMB9 (proteasome 20S subunit beta 9)
- CYLD (CYLD lysine 63 deubiquitinase)
- CD27 (CD27 molecule)
- FCGR2B (Fc gamma receptor IIb)
- PSEN1 (presenilin 1)
- OASL (2'-5'-oligoadenylate synthetase like)
- GNB3 (G protein subunit beta 3)
- BRCA1 (BRCA1 DNA repair associated)
- PPP2R2A (protein phosphatase 2 regulatory subunit Balpha)
- CCNE1 (cyclin E1)
- ADAR (adenosine deaminase RNA specific)
- GBP1 (guanylate binding protein 1)
- EPHB2 (EPH receptor B2)
- PSMA7 (proteasome 20S subunit alpha 7)
- FCGR2A (Fc gamma receptor IIa)
- IFIT1B (interferon induced protein with tetratricopeptide repeats 1B)
- IFIT3 (interferon induced protein with tetratricopeptide repeats 3)
- EEF1A1 (eukaryotic translation elongation factor 1 alpha 1)
- EIF2AK2 (eukaryotic translation initiation factor 2 alpha kinase 2)
- PKLR (pyruvate kinase L/R)
- MAPK8 (mitogen-activated protein kinase 8)
- NME1 (NME/NM23 nucleoside diphosphate kinase 1)
- UBR4 (ubiquitin protein ligase E3 component n-recognin 4)
- IL4 (interleukin 4)
- CDK14 (cyclin dependent kinase 14)
- EGF (epidermal growth factor)
- TNFSF10 (TNF superfamily member 10)
- PPP1CB (protein phosphatase 1 catalytic subunit beta)
- PLSCR1 (phospholipid scramblase 1)
- GBP2 (guanylate binding protein 2)
- STAT1 (signal transducer and activator of transcription 1)
- CCKBR (cholecystokinin B receptor)
- YWHAZ (tyrosine 3-monooxygenase/tryptophan 5-monooxygenase activation protein zeta)
- CCR7 (C-C motif chemokine receptor 7)
- SST (somatostatin)
- UBR2 (ubiquitin protein ligase E3 component n-recognin 2)
- ALB (albumin)
- ACLY (ATP citrate lyase)
- RBCK1 (RANBP2-type and C3HC4-type zinc finger containing 1)
- FCGR2C (Fc gamma receptor IIc (gene/pseudogene))
- PRKCD (protein kinase C delta)
- UBC (ubiquitin C)
- CUL4B (cullin 4B)
- CDK2 (cyclin dependent kinase 2)
- IFI44 (interferon induced protein 44)
- CAMK2G (calcium/calmodulin dependent protein kinase II gamma)
- PSMB8 (proteasome 20S subunit beta 8)
- PSMB2 (proteasome 20S subunit beta 2)
- IFIT1 (interferon induced protein with tetratricopeptide repeats 1)
